Transcription factor: MSX2 (msh homeobox 2)
Species: Homo sapiens
Database: TransmiR v3, ChIP-seq

Level 1: binding at a predicted promoter (26):
hsa-mir-10396a, hsa-mir-12122, hsa-mir-12136, hsa-mir-3162, hsa-mir-3193, hsa-mir-32, hsa-mir-335, hsa-mir-3611, hsa-mir-3648-2, hsa-mir-3650, hsa-mir-3688-1, hsa-mir-422a, hsa-mir-4302, hsa-mir-4684, hsa-mir-4708, hsa-mir-4767, hsa-mir-548j, hsa-mir-587, hsa-mir-649, hsa-mir-6764, hsa-mir-6772, hsa-mir-6863, hsa-mir-8059, hsa-mir-9898, hsa-mir-9902-1,
hsa-mir-9902-2

Level 2: binding at a promoter supported by high-throughput data (7):
- hsa-mir-6895
- hsa-mir-6894
- hsa-mir-612
- hsa-mir-21
- hsa-mir-937
- hsa-mir-5692b
- hsa-mir-4485
